cytoplasmic translational initiation
Candidozyma auris, Gene Ontology annotations

The process preceding formation of the peptide bond between the first two amino acids of a protein in the cytoplasm. This includes the formation of a complex of the ribosome, mRNA or circRNA, and an initiation complex that contains the first aminoacyl-tRNA.

Identifier: GO:0002183
Parent terms: is a translational initiation; part of cytoplasmic translation
Child terms with annotated genes: formation of translation preinitiation complex (2)
Aspect: biological process
Evidence codes: IEA electronic annotation

Genes annotated directly: acts upstream of or within, IEA (8):
- B9J08_004843
- B9J08_000996
- B9J08_003629
- B9J08_000260
- B9J08_002124
- B9J08_005456
- B9J08_001841
- B9J08_004767

Further genes annotated to more specific terms (2):
B9J08_000351 B9J08_001706
